NRSN2
Homo sapiens, miEAA, miRTarBase mature

microRNAs (4):
hsa-let-7e-5p, hsa-miR-7-5p, hsa-miR-671-5p, hsa-miR-331-3p
